Organism: Drosophila melanogaster
Source: Alliance of Genome Resources disease annotations
Evidence codes: IEA electronic annotation

Associated genes (9):
- Oatp58Db (Organic anion transporting polypeptide 58Db): implicated via orthology, IEA based on SLCO2A1 (Hsa)
- CG18814 (uncharacterized protein): implicated via orthology, IEA based on HPGD (Hsa)
- CG4842 (uncharacterized protein): implicated via orthology, IEA based on HPGD (Hsa)
- Adhr (Adh-related): implicated via orthology, IEA based on HPGD (Hsa)
- Oatp58Da (Organic anion transporting polypeptide 58Da): implicated via orthology, IEA based on SLCO2A1 (Hsa)
- Pdh (Photoreceptor dehydrogenase): implicated via orthology, IEA based on HPGD (Hsa)
- Oatp58Dc (Organic anion transporting polypeptide 58Dc): implicated via orthology, IEA based on SLCO2A1 (Hsa)
- Fbp2 (Fat body protein 2): implicated via orthology, IEA based on HPGD (Hsa)
- Oatp33Ea (Organic anion transporting polypeptide 33Ea): implicated via orthology, IEA based on SLCO2A1 (Hsa)

Disease: primary hypertrophic osteoarthropathy
A condition chiefly characterized by thickening of the skin of the head and distal extremities, deep folds and furrows of the skin of the forehead, cheeks, and scalp, SEBORRHEA; HYPERHIDROSIS; periostosis of the long bones, digital clubbing, and spadelike enlargement of the hands and feet. It is more prevalent in the male, and is usually first evident during adolescence. Inheritance is primarily autosomal recessive, but an autosomal dominant form exists.
Identifier: DOID:14283
Synonyms: clubbing of digits; COA; cranioosteoarthropathies; Cranioosteoarthropathy; Digital Clubbing, Isolated Congenital; hereditary acropachies
Parent terms: is a bone disease; is a syndrome; is a arthropathy; is a genetic disease
